tRNA splicing, via endonucleolytic cleavage and ligation (GO:0006388)
Mus musculus, miEAA, GO Annotations indirect mature

microRNAs (2):
- mmu-miR-149-5p
- mmu-miR-9-5p
